Organism: Rattus norvegicus
Source: Gene Ontology annotations
Aspect: molecular function
Evidence codes: IEA electronic annotation; ISO sequence orthology

Genes annotated directly (2):
- Maf1 (MAF1 negative regulator of RNA polymerase III): enables, IEA; ISO
- Mtor (mechanistic target of rapamycin kinase): enables, ISO

GO term: RNA polymerase III type 2 promoter sequence-specific DNA binding
Binding to a sequence of DNA that is a part of a type 2 promoter that controls transcription by RNA polymerase III. Type 2 promoters consist of an A box and a B box downstream of the transcription start site within the sequence within the sequence of the mature RNA. Type 2 promoters are found in many tRNA genes as well as in other small RNAs.
Identifier: GO:0001003
Parent terms: is a RNA polymerase III cis-regulatory region sequence-specific DNA binding
